Organism: Homo sapiens
Source: GenCC gene-disease validity submissions

Genes (1):
- KCNQ2 (potassium voltage-gated channel subfamily Q member 2): strong (autosomal dominant, Labcorp Genetics (formerly Invitae)) PMID:23692823 PMID:25740509; supportive (autosomal dominant, Orphanet) PMID:20437616 PMID:23621294; definitive (autosomal dominant, G2P) PMID:12742592 PMID:15249611; strong (autosomal dominant, PanelApp Australia) PMID:10575255 PMID:20962009

Disease: developmental and epileptic encephalopathy, 7
Identifier: MONDO:0013387
